Life stage: 452 min post first-cleavage Ce
Species: Caenorhabditis elegans
Database: WormBase development annotations
Description: The time period encompassing the 452nd minute post first cleavage at 20 Centigrade with respect to Sulston's lineage tree.
Identifier: WBls:0000563
Parent terms: is a occurrent; is a C. elegans life stage occurring during 1.5-fold embryo; part of 1.5-fold embryo Ce

Genes expressed at this stage: WBPaper00040986 (56):
madf-10, C50F7.5, sup-37, pha-4, ttx-3, nhr-68, pgp-3, F21D5.9, saeg-2, dsl-1, gadr-1, cep-1, cnd-1, lin-26, lsy-27, ges-1, sdz-28, tbx-8, mab-5, attf-4, myrf-2, egl-5, eor-1, alr-1, tps-2,
mnm-2, dhhc-10, egl-27, glp-1, moe-3, ceh-21, die-1, rbm-26, ceh-6, nfyb-1, lin-39, C25D7.10, swsn-7, ceh-41, rad-54.L2, R144.3, unc-130, pal-1, elt-6, zip-8, nhr-23, cdc-5L, ceh-16, fkh-4, nhr-25,
nhr-49, nhr-171, elt-1, nhr-69, ama-1, ceh-43
